# CEREBROSPINAL FLUID AB1-42 LEVELS

Organism: Homo sapiens
Source: Enrichr library GWAS Catalog 2025
Set type: genes mapped to variants associated with a trait
Resource: https://www.ebi.ac.uk/gwas

Genes (43):
ANKRD50 APOC1 APOC2 APOC4 APOE ARK2C ARK2N BCAM BDKRB2 CCDC148 CDH9 CLPTM1 CYP19A1 DMRTB1 ELMO1 ELOVL5 FAT4 FRA10AC1 GCM1 GEMIN7 GLIS1 GPR141 HECW1 HLX HSD17B3
LGI1 LOXHD1 LRP8 MAPRE2 NECTIN2 NKPD1 NLN PDE6C PLD1 PPP1R37 RELB RNF111 SERPINB1 SULF2 TEX36 TNIK TOMM40 TRAPPC6A
